Organism: Rattus norvegicus
Source: miEAA, miRBase Seed family mature

microRNAs (1):
- rno-miR-188-5p

microRNA set: AUCCCUU
